Sarcosine Oncometabolite Pathway
Mus musculus, SMPDB, Enrichment Map gene sets

Identifier: SMP0002313
Note: members projected from human orthologs

Genes (13):
Mat2b, Aldh7a1, Mtr, Slc44a2, Mat2a, Gnmt, Chdh, Shmt2, Sardh, Shmt1, Dmgdh, Slc44a1, Bhmt
